# mRNA_TBX3_16767105

Organism: Homo sapiens
Source: Harmonizome dataset ESCAPE Omics Signatures of Genes and Proteins for Stem Cells
Set type: PubMedID
Association: gene-PubMedID associations by PubMedID of publication reporting gene signature
Measurement: association by data aggregation

Positive association (228):
MYO1F, TET2, SEC24A, DHTKD1, CRTAC1, LGALS3, HUS1, BMP4, ICAM1, GRIPAP1, FBXO2, IGSF21, SOX15, TRIM63, CNNM2, REXO2, DPP7, LASP1, PMFBP1, RPAP1, ADAM9, AGO2, RASGRP2, STMN1, CDYL2,
SP3, TELO2, GJB3, RNF157, TRAPPC10, MANBA, TRIP12, PCOLCE, ST8SIA1, TP53INP1, TOGARAM1, PRDX3, ILDR1, SLC47A1, AARD, MRAS, FBXW4, ACAD11, BRME1, ALDOC, POMT1, CAMSAP1, VPS50, A2M, PLA2G1B,
COX19, ECH1, ALG5, RAPGEF3, SOHLH2, CEP55, CEP131, LIFR, HCK, ENOX1, SMARCD3, SORL1, TRADD, TARS2, NOXRED1, ADARB2, ACAA2, NUPR1, ZNF175, PGBD5, FHOD3, NEK1, VAX2, RETSAT, CNPY1,
H2BC8, PPP1R12B, TAOK3, EIF4B, UGCG, AMPD3, FBXW7, GOLM1, CAPZA1, ASPG, GJB5, AQP3, STOML1, NOS3, TCP11L2, DNAJC6, TFCP2L1, RPP25, ZFP57, NOTCH4, PMAIP1, BANP, SMC5, KDELR3, PROS1,
MYL11, TLE5, FKBP14, RANBP2, NGFR, INHBB, STAG3, QTMAN, TCL1A, REV1, KLHL20, SREK1, SUGP2, GPR108, FABP3, TST, TTK, SIRT1, ACAP1, FZD5, MSC, SLC25A36, MPC1, SPINK1, GGT1,
POLE4, TBC1D23, GNAI3, HEBP1, THY1, ITGB7, SEMA4A, CEP192, PNKD, ZNF428, HSD17B11, NAA30, PTGIS, SNORD22, PGAP6, KIT, CLK1, EI24, MICAL1, CYP4F3, ACOX1, ADAMTSL4, COQ8A, CCDC66, ADGRE5,
COX7A1, CYP2S1, KBTBD8, CLCN6, MINPP1, STEAP1, RBM39, CALCA, CCDC3, CALCOCO2, MORC3, EPHA4, SLC25A20, TMEM14A, F11R, TSPAN17, OTX2, ATP1A3, ROBO4, COXFA4L2, PPIL4, TOPBP1, GTSF1, PMEPA1, ITPKA,
KHDC3L, IFRD1, PRKCI, NDRG2, RPS24, ETV4, CD38, PLOD1, SLC44A1, SPP1, PHF20, OOEP, FCGRT, SLC30A9, EPS8L3, UBE2V2, SLC17A9, PCSK6, AURKC, EVI5, LRRC34, FBXO6, ACP6, FAM81A, C9orf152,
MCF2, TGM2, CINP, LIPH, E2F2, RMND5B, PSMA8, SH3BGRL2, PFKP, MARF1, LNPEP, SMIM14, HACL1, CPNE1, FBXO3, LY6G6D, POLR3GL, PPM1J, CSTPP1, CCPG1, LIX1L, LY6G6E, SETD2, TFPI, TMEM209,
BBS2, CLASP2, SYNJ1

Negative association (275):
ARHGEF16, PCDH1, GBP1, CDYL, FGFR1OP2, SOX11, ZNF322, SIPA1L1, HSPA1B, SEPHS2, CNKSR3, METTL27, POLR3F, CLDN3, RALA, MMP14, HOXA1, PRAG1, JAK1, LIMD1, KCTD10, CBX5, AFF3, ID2, DDX3X,
SERPINE1, AMOTL1, NOL8, GCLM, FABP5, KCNK1, ERGIC2, CDH3, AKAP19, COL1A2, AXL, WNT4, LRFN4, RBM34, PURB, TEAD3, ARL2BP, PHLDA1, DSP, CLDN6, EFHD1, EXT1, PARD6G, RDH10, SLC38A2,
NTS, BICD2, SALL2, EGR1, LRIG3, GNG10, RHOB, PITX2, KHSRP, NCKAP1, GAS1, RPS6KA6, EFNB1, HBEGF, BAK1, ERRFI1, RHOU, FSTL1, E2F7, ACTA1, PBX1, NOTCH2, PRNP, SELENOP, GBP2,
SEPTIN4, TAF9, CEBPD, KIF1A, FZD7, LEF1, FKRP, UBE2J1, PGAP4, TACSTD2, PTP4A1, AUTS2, ANXA1, SULF1, FGFBP1, BFAR, ADM2, CTHRC1, TLE4, S100A11, ITGA3, CDKN2B, PTEN, PFN2, RAMP2,
GRB10, LXN, RBM43, CCN2, APP, TPM1, HSPB2, CLDND1, CTDSP2, SON, PTPRF, COG7, SF3B2, DNMT3B, CBR3, ARPC5, STX3, PTPN21, SOX3, TMEM263, ELL2, PARVA, HMGB1, SFRP2, TMEM54,
CDK6, RXYLT1, ELMO3, PRSS23, IGFBP4, RBMS1, CFL2, GJA1, B2M, GPC4, ID3, FCHO2, TAGLN, PROM1, SKIL, COL5A2, THBS1, BGN, PLS3, HIPK2, MIDN, TMEM88, TSPAN7, MBNL3, IRAK1BP1,
HMGN3, BASP1, PA2G4, MID1IP1, NPTXR, ACIN1, CD276, MYL9, AASS, ADGRL2, KTN1, PSMB10, CDC50B, ANXA3, PNPLA8, ZSWIM6, CCN1, SLC40A1, TAPBP, CACNB3, POU3F1, PGRMC1, SMN1, NECTIN3, GAS2L3,
UBQLN2, NSMAF, XIAP, CADPS2, IRAK1, DEK, ARL4A, HES6, AKT1, GADD45G, NUAK1, DOCK11, HMGB3, HASPIN, IGFBP3, PLK2, AGGF1, ERCC5, LMO4, TESK1, PTP4A2, IQGAP1, ACVR2B, BCL2L11, FNDC4,
BST2, PALLD, RYK, CITED2, DDX55, RAB33B, LGALSL, BTG2, ZDHHC9, CALD1, STK17B, CRLF1, INA, HNRNPDL, EIF4G3, CLDN4, TPM4, UBE2E1, SLC16A3, PRDM4, UROC1, FZD2, ZFP1, FRMD4B, LIMS1,
MYH9, AMOTL2, NNAT, CXCL16, ABI2, CEP57, TUBB6, SOX18, TNNC1, PARP12, ANXA5, BPNT2, MAPRE1, CDKN1C, SESN3, TOP1, BBX, PSMB8, DCK, STAG2, VNN1, NFATC3, SASH1, CLDN7, DPYSL2,
CNN2, MAT2A, RBP1, ADD3, ANXA8, MAPK13, UBE2R2, FHL1, GSN, SKP2, C1orf210, RAB10, CALM3, INSM1, ACTC1, SH3GLB1, PMP22, SPARC, AP1M2, PRTG, LIMA1, RNF6, NOTCH3, CSF1, PXDN

Study: PMID:16767105
